Organism: Homo sapiens
Source: Enrichr library BioPlex 2017
Set type: proteins that physically interact with the named protein or belong to its complex
Resource: http://bioplex.hms.harvard.edu/

Genes (50):
- FBXO38 (F-box protein 38)
- IFFO1 (intermediate filament family orphan 1)
- LRP4 (LDL receptor related protein 4)
- MRPS5 (mitochondrial ribosomal protein S5)
- CTTNBP2NL (CTTNBP2 N-terminal like)
- MRPL45 (mitochondrial ribosomal protein L45)
- PPP2R1B (protein phosphatase 2 scaffold subunit Abeta)
- ZNF354A (zinc finger protein 354A)
- LTBP4 (latent transforming growth factor beta binding protein 4)
- NEK7 (NIMA related kinase 7)
- MRPL47 (mitochondrial ribosomal protein L47)
- KIF7 (kinesin family member 7)
- TRIM28 (tripartite motif containing 28)
- MRPS24 (mitochondrial ribosomal protein S24)
- SORL1 (sortilin related receptor 1)
- MRPS11 (mitochondrial ribosomal protein S11)
- PPP2R1A (protein phosphatase 2 scaffold subunit Aalpha)
- LRP1B (LDL receptor related protein 1B)
- PNMA2 (PNMA family member 2)
- PTCD3 (pentatricopeptide repeat domain 3)
- SHCBP1 (SHC binding and spindle associated 1)
- TRIM39 (tripartite motif containing 39)
- STRN3 (striatin 3)
- CCDC6 (coiled-coil domain containing 6)
- STRN4 (striatin 4)
- MRPS31 (mitochondrial ribosomal protein S31)
- OSBPL1A (oxysterol binding protein like 1A)
- ARB2A (ARB2 cotranscriptional regulator A)
- MRPS9 (mitochondrial ribosomal protein S9)
- USP9Y (ubiquitin specific peptidase 9 Y-linked)
- MRPL28 (mitochondrial ribosomal protein L28)
- STRN (striatin)
- DOCK6 (dedicator of cytokinesis 6)
- CENPB (centromere protein B)
- MTERF3 (mitochondrial transcription termination factor 3)
- TRIM24 (tripartite motif containing 24)
- H1-1 (H1.1 linker histone, cluster member)
- FBLN5 (fibulin 5)
- MRPS7 (mitochondrial ribosomal protein S7)
- NIN (ninein)
- CEP78 (centrosomal protein 78)
- KCTD2 (potassium channel tetramerization domain containing 2)
- GGNBP2 (gametogenetin binding protein 2)
- MRPS35 (mitochondrial ribosomal protein S35)
- DAP3 (death associated protein 3)
- PPP2CA (protein phosphatase 2 catalytic subunit alpha)
- STRIP1 (striatin interacting protein 1)
- CTNNBL1 (catenin beta like 1)
- MRPS23 (mitochondrial ribosomal protein S23)
- IPO8 (importin 8)

Gene set: ZNF331
